Organism: Homo sapiens
Source: CellMarker 2.0
Tissue: Iliac crest
Condition: Acute Myeloid Leukemia

Marker genes (3):
- CD47 (CD47 molecule): experiment (PMID 30827681)
- CD96 (CD96 molecule): experiment (PMID 30827681)
- IL1RAP (interleukin 1 receptor accessory protein): experiment (PMID 30827681)

Cell type: Leukemic stem cell, Iliac crest, Acute Myeloid Leukemia
Papers: Single-Cell RNA-Seq Reveals AML Hierarchies Relevant to Disease Progression and Immunity. Cell 2019 (PMID 30827681)
